Organism: Homo sapiens
Source: Harmonizome dataset GWASdb SNP-Disease Associations
Set type: disease
Association: gene-disease associations by manual GWAS curation
Measurement: genetic association by data aggregation from genome-wide association and other genetic association studies

Genes (66):
- HLA-B (major histocompatibility complex, class I, B)
- PSORS1C1 (psoriasis susceptibility 1 candidate 1)
- IL10 (interleukin 10)
- CCHCR1 (coiled-coil alpha-helical rod protein 1)
- MICA (MHC class I polypeptide-related sequence A)
- MOG (myelin oligodendrocyte glycoprotein)
- ERAP1 (endoplasmic reticulum aminopeptidase 1)
- C6orf15 (chromosome 6 open reading frame 15)
- POLR1HASP (POLR1H antisense, pseudogene)
- HCP5 (HLA complex P5)
- KLRC4 (killer cell lectin like receptor C4)
- STAT4 (signal transducer and activator of transcription 4)
- PSORS1C2 (psoriasis susceptibility 1 candidate 2)
- TFCP2L1 (transcription factor CP2 like 1)
- HLA-F-AS1 (HLA-F antisense RNA 1)
- MICB (MHC class I polypeptide-related sequence B)
- DDR1 (discoidin domain receptor tyrosine kinase 1)
- MUCL3 (mucin like 3)
- DDX39B (DExD-box helicase 39B)
- LTA (lymphotoxin alpha)
- HCG18 (HLA complex group 18)
- RNF175 (ring finger protein 175)
- TRIM26 (tripartite motif containing 26)
- NFKBIL1 (NFKB inhibitor like 1)
- FOXP1 (forkhead box P1)
- CLASP2 (cytoplasmic linker associated protein 2)
- ATP6V1G2 (ATPase H+ transporting V1 subunit G2)
- VARS2 (valyl-tRNA synthetase 2, mitochondrial)
- ATP6V1G2-DDX39B (ATP6V1G2-DDX39B readthrough (NMD candidate))
- CCDC180 (coiled-coil domain containing 180)
- ASTN2 (astrotactin 2)
- LACC1 (laccase domain multifunctional purine nucleosidase 1)
- HLA-F (major histocompatibility complex, class I, F)
- SFTA2 (surfactant associated 2)
- GPM6A (glycoprotein M6A)
- POU5F1 (POU class 5 homeobox 1)
- KLRK1 (killer cell lectin like receptor K1)
- CSMD1 (CUB and Sushi multiple domains 1)
- HCG27 (HLA complex group 27)
- FBXL2 (F-box and leucine rich repeat protein 2)
- MUC22 (mucin 22)
- DOCK4 (dedicator of cytokinesis 4)
- UBP1 (upstream binding protein 1)
- NSMCE2 (NSE2 SUMO ligase component of SMC5/6 complex)
- MCF2L2 (MCF.2 cell line derived transforming sequence-like 2)
- DCC (DCC netrin 1 receptor)
- ZC3H13 (zinc finger CCCH-type containing 13)
- WDFY4 (WDFY family member 4)
- EFCAB11 (EF-hand calcium binding domain 11)
- PPP1R10 (protein phosphatase 1 regulatory subunit 10)
- MDC1 (mediator of DNA damage checkpoint 1)
- JARID2 (jumonji and AT-rich interaction domain containing 2)
- IL1R2 (interleukin 1 receptor type 2)
- WWTR1 (WW domain containing transcription regulator 1)
- CCDC42 (coiled-coil domain containing 42)
- LOC100287329 (uncharacterized LOC100287329)
- ACSBG1 (acyl-CoA synthetase bubblegum family member 1)
- FXYD5 (FXYD domain containing ion transport regulator 5)
- FYCO1 (FYVE and coiled-coil domain autophagy adaptor 1)
- ILDR1 (immunoglobulin like domain containing receptor 1)
- CDHR3 (cadherin related family member 3)
- CDSN (corneodesmosin)
- TCF19 (transcription factor 19)
- CPVL (carboxypeptidase vitellogenic like)
- UBAC2 (UBA domain containing 2)
- UBASH3B (ubiquitin associated and SH3 domain containing B)

Gene set: behcet's disease
A vasculitis that is characterized by an autoimmune mediated inflammation of the blood vessels throughout the body leading to ulcerations on the mouth and sometimes the genitals, notorious for causing hypopyon uveitis. (Human Disease Ontology, DOID_13241)
Link: http://jjwanglab.org/gwasdb/gwasdb2/gwasdb2/go_trait/DOID:13241
